Organism: Gallus gallus
Source: Gene Ontology annotations
Aspect: molecular function
Evidence codes: IEA electronic annotation

Genes annotated directly (1):
- FGR (FGR proto-oncogene, Src family tyrosine kinase): enables, IEA

GO term: Fc-gamma receptor I complex binding
Binding to one or more specific sites on the Fc-gamma receptor I complex. The complex functions primarily as an activating receptor for IgG.
Identifier: GO:0034988
Parent terms: is a immunoglobulin receptor binding; is a protein-containing complex binding
